gga-miR-6558-3p
Gallus gallus, miRDB v6.0

Method: targets predicted by MirTarget, scored from 50 to 100; a score above 80 is most likely real

Predicted targets, score 80 to 90 (25):
- TAFA5 (TAFA chemokine like family member 5)
- IDUA (iduronidase, alpha-L-)
- NAGA (alpha-N-acetylgalactosaminidase)
- ANKRD46 (ankyrin repeat domain 46)
- TMEM255A (transmembrane protein 255A)
- GLRB (glycine receptor beta)
- NUDT14 (nudix hydrolase 14)
- TRPC5 (transient receptor potential cation channel subfamily C member 5)
- AP3M1 (adaptor related protein complex 3 mu 1 subunit)
- STARD13 (StAR related lipid transfer domain containing 13)
- K123 (endonuclease domain containing 1)
- MAP6 (microtubule associated protein 6)
- CELF4 (CUGBP Elav-like family member 4)
- MAD2L1BP (MAD2L1 binding protein)
- PSMA2 (proteasome subunit alpha 2)
- C1orf228 (chromosome 1 open reading frame 228)
- LSM14A (LSM14A, mRNA processing body assembly factor)
- SH3BP2 (SH3 domain binding protein 2)
- IRAG1 (inositol 1,4,5-triphosphate receptor associated 1)
- TPP2 (tripeptidyl peptidase 2)
- CCNC (cyclin C)
- VPS26A (VPS26, retromer complex component A)
- TM2D1 (TM2 domain containing 1)
- DHRS3 (dehydrogenase/reductase 3)
- GRIN2C (glutamate ionotropic receptor NMDA type subunit 2C)

Predicted targets, score 90 to 100 (6):
- TNIK (TRAF2 and NCK interacting kinase)
- GALNT14 (polypeptide N-acetylgalactosaminyltransferase 14)
- ZNRF2 (zinc and ring finger 2)
- SOWAHA (sosondowah ankyrin repeat domain family member A)
- SELENOT (selenoprotein T)
- TRAF3 (TNF receptor associated factor 3)

Transcript models since retired from RefSeq, score 80 or more (38):
- XM_015294874
- XM_015286449
- XM_004941374
- XM_015275811
- XM_015286440
- XM_015285786
- XM_015286454
- XM_015275812
- XM_015286444
- XM_015286453
- XM_015286443
- XM_015278518
- XM_004941372
- XM_015286452
- XM_015275814
- XM_015279832
- XM_004941368
- XM_015291716
- XM_015278520
- XM_015285788
- XM_015286456
- XM_015289010
- XM_015286451
- XM_015285789
- XM_015286447
- XM_015289879
- XM_015285389
- XM_015285785
- XM_015285787
- XM_015293116
- XM_421507
- XM_015278133
- XM_015286439
- XM_015286457
- XM_015286448
- XM_015287818
- XM_015287823
- XM_004940177
